# PRKCA (protein kinase C alpha)

Organism: Homo sapiens
Source: KEA3, PhosphoSitePlus 2021 library
Content: substrates from PhosphoSitePlus

Substrates (246):
NR2F6, VDR, APPL1, SLC18A2, IKBKB, ICOSLG, RASSF1, TWIST1, CD300LF, DTNB, RGS7, KRAS, PRKAA1, PPP1R16B, NCOR1, JAK2, TUBA1A, SLC6A2, EWSR1, KLHL3, NOX5, GRK7, AKT1, MAPKAP1, PRKCE,
TAGLN, GRK2, PPP1R14A, CFLAR, KCNK9, NF1, KCNJ1, BNC1, MAPT, LCP1, PTPN22, AR, NOXA1, PPP1R1A, F11R, TACSTD2, AFAP1, ITGB4, CYBA, SUN1, PRKD1, SHOC2, PLEK, MARCKS, CYP3A4,
GSK3B, CELF1, ITGB2, GRIA1, NOS3, PRKG1, VASP, RAB37, EZR, KCNAB2, ROBO3, PTPN6, IL2RA, RORA, GRIK2, ITGB1, ABCB1, TRPM4, DDI2, SNAP25, PACSIN2, TOP1, RET, LRP1, GRIN2B,
CDC42EP4, FLNC, CASR, PLCB3, TNNT2, CYTH2, ARHGDIA, DNM1, GPSM2, KRT20, CLDN4, ELAVL1, ANXA2, ADAP1, PTGIR, VIM, KCNE3, ATF2, ILK, MYL9, PRKD3, FSCN1, GJA1, ARX, PIM1,
GNMT, SH2B1, GSTP1, RIGI, NHERF1, CLDN7, SPN, KCNMA1, FXYD1, HRH1, MBD4, DLG1, EGFR, FLOT1, TFRC, L1CAM, GNAZ, LCK, TAGLN2, INSR, CSNK1D, PTPN12, TBXA2R, AHR, CLDN1,
PEBP1, CORO1B, KIT, RALBP1, RAF1, THOC5, CD226, H3C1, KCNC4, NCF4, PA2G4, TRPC3, GSK3A, FMNL2, CD5, EIF6, SCN5A, SLC6A3, TGFBR1, ADD1, PPP2R5A, ARHGDIB, CTPS1, IQGAP1, CD3G,
SRF, VTN, FRAT1, NKX3-1, ACO1, PRKD2, ERBB2, MYH9, PFKFB3, MMP2, EIF2S3, NR1I3, ADRA1D, NLGN4X, EIF4G1, PLAU, JPH2, FBXW7, TRPV5, TRPM2, GSTA4, TNNI3, TRPV1, ARRB1, TP73,
ATP5F1C, NR1H4, NCF1, GMFB, RRAD, RPS6KB2, BEST1, NMNAT1, EGLN2, KCNA5, PPARA, AQP1, ADAM17, C5AR1, DOCK8, UGT1A3, ARHGAP35, RELA, AQP4, NRGN, DRD2, SLC6A4, BDKRB2, CD44, F3,
ANXA1, PHB2, KCNH2, BCL11B, CDKN2A, PGR, NOXO1, MET, PITPNC1, TUBA1C, PLD2, HABP4, NR1I2, CD4, EP300, CFL1, EPHA2, PPP1R14B, GPR15, CYSLTR1, TP53, PTPN1, RALB, KCNJ4, KCNJ13,
H2BC3, CHAT, NPHS1, CD36, TXN, ADD2, SCN9A, EPB41, PLCG1, KIR3DL1, CTNND1, CFTR, PDE3A, FFAR4, CDKN1A, APLP2, PTPN11, IGFBP1, TRPV6, TTN, BCL2
